# UCKL1-AS1

Organism: Homo sapiens
Source: Enrichr library lncHUB lncRNA Co-Expression
Set type: genes whose expression correlates most with the named gene across public RNA-seq samples
Resource: https://amp.pharm.mssm.edu/lnchub/

Genes (100):
CCDC78, HSPBP1, NPIPB3, PHKG2, GRIN3B, NPIPB11, MED25, ZNF865, OGFR, C21orf58, IDUA, INPP5E, OGFOD2, LIN37, ATG4B, C1orf159, TEPSIN, METTL22, DCDC2B, ZNF579, SAMD10, PPP1R16A, PAM16, BRICD5, SLC2A4RG,
PTRH1, TTC21A, L3MBTL1, NPIPB13, ZNF692, PPOX, ZNF628, AGAP6, HDAC10, C22orf15, NPIPB4, SCAND1, NPIPA3, SSBP4, WDR27, CLASRP, GMEB2, ZNF837, TRMT1, AGAP5, MTA1, BICRA, MZF1, LRRC24, CCDC17,
ZNF787, ALKBH6, AGAP4, FAM229A, SAPCD1, DHX34, ZC3H3, ZNF414, ZNHIT2, AKAP8L, PRR7, RTEL1, CFAP157, KMT5C, MTG2, UCKL1, TTC16, ZSWIM1, TSNAXIP1, QTGAL, PPP1R35, NPIPB12, WASHC1, CCDC157, NPIPB5,
METTL26, DNAAF1, CPSF1, ZNF512B, NPIPA8, ABHD16B, WDR90, PIDD1, ARFGAP1, ZNF335, LY6G5B, YJU2B, CFAP73, CHTF18, FBRSL1, DXO, E4F1, NPIPA2, GLI4, CFAP119, SNAPC4, DUSP28, ANKMY1, MSH5-SAPCD1, CTU1
